microRNA set: LYSMD2
Species: Homo sapiens
Database: miEAA, NPInter mature

microRNAs (63):
hsa-miR-107 hsa-miR-101-3p hsa-miR-103a-2-5p hsa-miR-302a-3p hsa-miR-30c-1-3p hsa-miR-1270 hsa-miR-9-3p hsa-miR-376b-3p hsa-miR-509-3-5p hsa-miR-183-3p hsa-miR-30d-3p hsa-miR-499a-3p hsa-miR-214-3p hsa-miR-2116-3p hsa-miR-633 hsa-miR-30e-3p hsa-miR-1303 hsa-miR-125a-3p hsa-miR-130b-3p hsa-miR-30b-3p hsa-miR-377-3p hsa-miR-376a-3p hsa-miR-218-2-3p hsa-miR-380-3p hsa-miR-182-3p
hsa-miR-4295 hsa-miR-4282 hsa-miR-454-3p hsa-miR-30a-3p hsa-miR-641 hsa-miR-545-3p hsa-miR-4291 hsa-miR-3123 hsa-miR-3121-3p hsa-miR-411-3p hsa-miR-34b-3p hsa-miR-603 hsa-miR-379-3p hsa-miR-509-3p hsa-miR-4325 hsa-miR-656-3p hsa-miR-338-3p hsa-miR-659-3p hsa-miR-580-3p hsa-miR-1184 hsa-miR-152-3p hsa-miR-22-3p hsa-miR-148b-3p hsa-miR-208b-3p hsa-miR-130a-3p
hsa-miR-1915-3p hsa-miR-548u hsa-miR-208a-3p hsa-miR-135a-3p hsa-miR-148a-3p hsa-miR-3666 hsa-miR-4310 hsa-miR-301b-3p hsa-miR-301a-3p hsa-miR-3120-3p hsa-miR-761 hsa-miR-218-1-3p hsa-miR-340-3p
